Organism: Homo sapiens
Source: miEAA, NPInter precursor

microRNAs (1):
- hsa-mir-107

microRNA set: NONHSAG011539
